Organism: Homo sapiens
Source: Human Reference Atlas ASCT+B tables
Organ: prostate female
References: DOI: 10.1002/path.5751

Gene markers (3):
- NKX3-1 (NK3 homeobox 1)
- SEMA3D (semaphorin 3D)
- NXPE4 (neurexophilin and PC-esterase domain family member 4)

Cell type: ductal luminal epithelia of prostate, prostate female
Located in: epithelium of female prostate
